TNPO3 (Homo sapiens): relations recorded in MSigDB transcription factor motif sets

TNPO3 has its expression controlled by AHR; DDIT3; E2F1; ELK1; FOXO4; GABPA; GABPB2; GATA1; HSF1; LMO2; MAZ; MYB; NF1; PAX4; SOX5; STAT1; TLX2.